Gene set: PMC7926383 F6
Species: Homo sapiens
Database: Enrichr library PFOCR Pathways 2023
Study: PMC7926383
Set type: genes read from a pathway figure of a published paper
Resource: https://pfocr.wikipathways.org/

Genes (20):
ADAMTS3, CCBE1, FLT4, FURIN, KLK1, KLK1B1, KLK1B11, KLK1B16, KLK1B21, KLK1B22, KLK1B24, KLK1B26, KLK1B27, KLK1B3, KLK1B4, KLK1B5, KLK1B8, KLK1B9, KLK3, VEGFC
